negative regulation of retinoic acid receptor signaling pathway
Macaca mulatta, Gene Ontology annotations

Any process that stops, prevents, or reduces the frequency, rate or extent of retinoic acid receptor signaling pathway activity.

Identifier: GO:0048387
Synonyms: down regulation of retinoic acid receptor signaling pathway; down-regulation of retinoic acid receptor signaling pathway; downregulation of retinoic acid receptor signaling pathway; negative regulation of RAR signaling pathway; negative regulation of RAR signalling pathway; negative regulation of retinoic acid receptor signalling pathway
Parent terms: is a regulation of retinoic acid receptor signaling pathway; is a negative regulation of intracellular signal transduction
Regulates: negatively regulates retinoic acid receptor signaling pathway
Aspect: biological process
Evidence codes: IEA electronic annotation

Genes annotated directly: involved in, IEA (4):
- CALR (calreticulin)
- CNOT1 (CCR4-NOT transcription complex subunit 1)
- EZH2 (enhancer of zeste 2 polycomb repressive complex 2 subunit)
- LOC700564 (melanoma antigen preferentially expressed in tumors)
